# Pro-B cell, Liver

Organism: Homo sapiens
Source: CellMarker 2.0
Tissue: Liver
Condition: normal

Marker genes (5):
- MME (membrane metalloendopeptidase): reported as CD10; experiment (PMID 33248023)
- CD40LG (CD40 ligand): experiment (PMID 33248023)
- CD34 (CD34 molecule): experiment (PMID 33248023)
- CD19 (CD19 molecule): experiment (PMID 33248023)
- IgD: experiment (PMID 33248023)

Cell Ontology: CL:0000826
Papers: Liver Immune Profiling Reveals Pathogenesisand Therapeutics for Biliary Atresia. Cell 2020 (PMID 33248023)
